Organism: Homo sapiens
Source: DSigDB
Evidence: kinase inhibitor profiling, GSK panel

Targets (1):
- MAPK14 (mitogen-activated protein kinase 14): 10.44% of control activity at 1uM

Compound: SB-264866
